olfactory receptor activity
Homo sapiens, Harmonizome dataset GO Molecular Function Annotations 2023

Combining with an odorant and transmitting the signal from one side of the membrane to the other to initiate a change in cell activity in response to detection of smell. (Gene Ontology, GO_0004984)

Link: http://amigo.geneontology.org/amigo/term/GO:0004984
Set type: molecular function
Association: gene-molecular function associations from curated gene annotations
Measurement: association by literature curation

Genes (363):
GPR148, LOC112268384, OR10A2, OR10A3, OR10A4, OR10A5, OR10A6, OR10A7, OR10AC1, OR10AD1, OR10AG1, OR10C1, OR10D3, OR10D4P, OR10G2, OR10G3, OR10G4, OR10G6, OR10G7, OR10G8, OR10G9, OR10H1, OR10H2, OR10H3, OR10H4,
OR10H5, OR10J1, OR10J3, OR10J4, OR10J5, OR10J6P, OR10K1, OR10K2, OR10P1, OR10Q1, OR10R2, OR10S1, OR10T2, OR10V1, OR10W1, OR10Z1, OR11L1, OR12D1, OR12D2, OR12D3, OR13A1, OR13C2, OR13C3, OR13C4, OR13C5,
OR13C6P, OR13C7, OR13C8, OR13C9, OR13D1, OR13F1, OR13G1, OR13H1, OR13J1, OR14A16, OR14A2, OR14C36, OR14I1, OR14J1, OR14K1, OR14L1, OR1A1, OR1A2, OR1B1, OR1C1, OR1D2, OR1D5, OR1E1, OR1E2, OR1E3,
OR1F1, OR1F12P, OR1F2P, OR1I1, OR1J1, OR1J2, OR1J4, OR1L1, OR1L3, OR1L4, OR1L6, OR1L8, OR1M1, OR1N1, OR1N2, OR1P1, OR1Q1, OR1R1, OR1S1, OR1S2, OR2A1, OR2A12, OR2A14, OR2A2, OR2A25,
OR2A4, OR2A42, OR2A5, OR2AE1, OR2AG1, OR2AG2, OR2AJ1, OR2AK2, OR2AP1, OR2AT4, OR2B11, OR2B2, OR2B3, OR2B6, OR2B8, OR2C1, OR2C3, OR2D2, OR2D3, OR2F1, OR2F2, OR2G2, OR2G3, OR2G6, OR2H1,
OR2H2, OR2I1, OR2J1, OR2J2, OR2J3, OR2K2, OR2L13, OR2L2, OR2L3, OR2L5, OR2L8, OR2M2, OR2M3, OR2M4, OR2M5, OR2M7, OR2S2, OR2T1, OR2T10, OR2T11, OR2T12, OR2T2, OR2T27, OR2T29, OR2T3,
OR2T33, OR2T34, OR2T35, OR2T4, OR2T5, OR2T6, OR2T7, OR2T8, OR2V1, OR2V2, OR2W1, OR2W3, OR2W5, OR2W6P, OR2Y1, OR2Z1, OR3A1, OR3A2, OR3A3, OR3A4P, OR4D1, OR4E1, OR4E2, OR4M1, OR51A2,
OR51A4, OR51A7, OR51B2, OR51B4, OR51B5, OR51B6, OR51C1, OR51D1, OR51E1, OR51E2, OR51F1, OR51F2, OR51G1, OR51G2, OR51H1, OR51I1, OR51I2, OR51J1, OR51L1, OR51M1, OR51Q1, OR51S1, OR51T1, OR51V1, OR52A1,
OR52A4P, OR52A5, OR52B2, OR52B4, OR52B6, OR52D1, OR52E1, OR52E2, OR52E4, OR52E5, OR52E6, OR52E8, OR52H1, OR52I2, OR52J3, OR52K1, OR52K2, OR52L1, OR52L2P, OR52M1, OR52N1, OR52N2, OR52N4, OR52N5, OR52P1,
OR52R1, OR52W1, OR52Z1, OR56A1, OR56A3, OR56A4, OR56A5, OR56B1, OR56B2, OR56B4, OR5A1, OR5A2, OR5AC1, OR5AC2, OR5AK2, OR5AK3P, OR5AL1, OR5AN1, OR5AP2, OR5AR1, OR5AS1, OR5AU1, OR5B12, OR5B17, OR5B2,
OR5B21, OR5B3, OR5BS1, OR5C1, OR5D13, OR5D14, OR5D16, OR5D18, OR5D3, OR5F1, OR5G3, OR5H1, OR5H14, OR5H15, OR5H2, OR5H6, OR5H8, OR5I1, OR5J2, OR5K1, OR5K2, OR5K3, OR5K4, OR5L1, OR5L2,
OR5M1, OR5M10, OR5M11, OR5M3, OR5M8, OR5M9, OR5P2, OR5P3, OR5T1, OR5T2, OR5T3, OR5V1, OR5W2, OR6A2, OR6B1, OR6B2, OR6B3, OR6C1, OR6C2, OR6C3, OR6C4, OR6C6, OR6C65, OR6C68, OR6C70,
OR6C74, OR6C75, OR6C76, OR6F1, OR6J1, OR6K2, OR6K3, OR6K6, OR6M1, OR6N1, OR6N2, OR6P1, OR6Q1, OR6S1, OR6T1, OR6V1, OR6X1, OR6Y1, OR7A10, OR7A17, OR7A2P, OR7A5, OR7C1, OR7C2, OR7D2,
OR7D4, OR7E24, OR7G1, OR7G2, OR7G3, OR8A1, OR8B12, OR8B2, OR8B3, OR8B4, OR8B8, OR8D1, OR8D2, OR8D4, OR8G1, OR8G2P, OR8G3, OR8G5, OR8H1, OR8H2, OR8H3, OR8I2, OR8J1, OR8J2, OR8J3,
OR8K1, OR8K3, OR8K5, OR8S1, OR8U1, OR8U3, OR8U8, OR8U9, OR9G4, OR9I1, OR9K2, OR9Q1, OR9Q2
